Organism: Mus musculus
Source: miEAA, GO Annotations indirect mature

microRNAs (1):
- mmu-miR-15a-5p

microRNA set: RNA 5'-methyltransferase activity (GO:1990276)
